Organism: Homo sapiens
Source: miEAA, NPInter mature

microRNAs (21):
hsa-miR-1183, hsa-miR-1249-3p, hsa-miR-142-3p, hsa-miR-154-3p, hsa-miR-199a-3p, hsa-miR-199b-3p, hsa-miR-26a-2-3p, hsa-miR-28-3p, hsa-miR-29a-3p, hsa-miR-29b-2-5p, hsa-miR-29c-3p, hsa-miR-302c-3p, hsa-miR-3129-5p, hsa-miR-3136-5p, hsa-miR-374a-3p, hsa-miR-4458, hsa-miR-4500, hsa-miR-548c-3p, hsa-miR-589-3p, hsa-miR-590-3p, hsa-miR-98-5p

microRNA set: TET3
